# autosomal dominant distal hereditary motor neuronopathy 14

Organism: Drosophila melanogaster
Source: Alliance of Genome Resources disease annotations
Evidence codes: IEA electronic annotation

An autosomal dominant distal hereditary motor neuronopathy that has material basis in heterozygous mutation in the DCTN1 gene on 2p13.1.

Associated genes (2):
- DCTN1-p150 (Dynactin 1, p150 subunit): implicated via orthology, IEA based on DCTN1 (Hsa)
- Dred (Dctn1-related): implicated via orthology, IEA based on DCTN1 (Hsa)

Identifier: DOID:0111202
Synonyms: DHMN7B; distal hereditary motor neuronopathy, Harding type VIIB; distal hereditary motor neuronopathy type 7B; distal hereditary motor neuronopathy, type VIIB; distal hereditary motor neuropathy, Harding type VIIB; distal hereditary motor neuropathy type VIIB
Parent terms: is a autosomal dominant distal hereditary motor neuronopathy
